Gene-disease associations from all sources, text mining included, DisGeNET
Organism: Homo sapiens

Hyperactive bowel sounds: SLC5A1
Hyperactive delirium: COPD
Hyperammonemia Due to Carbamoyl Phosphate Synthetase 1 Deficiency: CPS1, ASL
Hyperammonemia, type III: NAGS
Hyperammonemic encephalopathy due to carbonic anhydrase VA deficiency: CA5A
Hyperandrogenism, Nonclassic Type, due to 21-Hydroxylase Deficiency: CYP21A2
Hyperautofluorescent macular lesion: GUCA1A, GUCY2D, PRPH2, C8orf37
Hyperbiliverdinemia: BLVRA
Hypercalcemia, Idiopathic, of Infancy: CYP24A1, SLC34A1, KL
Hypercalcemia, Infantile: CYP24A1, SLC34A1, MEN1, GCM2, CDC73
Hypercalcemia, Infantile, 1: CYP24A1, SLC34A1
Hypercalcemia, infantile, 2: SLC34A1, CYP24A1
Hypercalciuria, childhood idiopathic: KL
Hypercapnic encephalopathy: COPD
Hypercarotenemia And Vitamin A Deficiency, Autosomal Dominant: BCO1
Hypercellular bone marrow: RUNX1
Hypercementosis: ENPP1, SPP1
Hyperchloriduria: CLCNKA, CLCNKB, KCNJ1, SLC12A1, BSND
Hypercholanemia: BAAT
Hypercholanemia, Familial: BAAT, TJP2, EPHX1
Hypercholesterolemia due to cholesterol 7alpha-hydroxylase deficiency: CYP7A1
Hypercholesterolemia result: CYP27A1, LDLR, MIR6886
Hypercholesterolemia, familial, due to ligand-defective apolipoprotein B: APOB
Hyperchylomicronemia: LPL, APOA5
Hyperchylomicronemia With Hyperprebetalipoproteinemia, Familial: APOA5
Hypercoagulability syndrome due to glycosylphosphatidylinositol deficiency: PIGM
Hyperconvex toenail: RERE
Hyperconvex vertebral body endplates: FN1
Hypercupremia: ERG
Hyperechogenic pancreas: EFL1, ASXL1
Hyperekplexia and Epilepsy: ARHGEF9
Hyperemesis: ERBB2, TTR, BET1
Hyperesthesia, Tactile: KNG1
Hyperesthesia, Thermal: KNG1
Hyperextensibility at wrists: COL6A1, COL6A2, COL6A3, COL12A1, MTOR
Hyperextensibility of the knee: COL5A1, PTCH1, USP7, MORC2
Hyperextensible hand joints: COL6A2, CPT2, EXOSC9, SON, SPART
Hyperextensible skin of face: STRN4, FKRP
Hyperextensible thumb: FBN1, TRPS1, USP9X
Hyperextension: ACLY, FLNA, FSHMD1A, ROM1
